ZMAT2 (Homo sapiens): relations recorded in curated interaction databases

ZMAT2 interacts with ABHD10 (BioGRID) [PMID 33961781]; ACTC1 (BioGRID) [PMID 30890647]; AK8 (IntAct/BioGRID) [PMID 25416956]; AMH (IntAct/BioGRID) [PMID 21988832]; APBB2 (IntAct) [PMID 32814053]; ASF1A (BioGRID) [PMID 34079125]; ATP5PB (BioGRID) [PMID 33961781]; ATRX (BioGRID) [PMID 34780483]; ATXN1 (IntAct) [PMID 32814053]; ATXN3 (IntAct) [PMID 32814053]; BICD2 (IntAct/BioGRID) [PMID 32296183]; CALCOCO1 (IntAct/BioGRID) [PMID 32296183]; CBX3 (BioGRID) [PMID 34079125]; CBY2 (IntAct/BioGRID) [PMID 25416956]; CCDC136 (IntAct) [PMID 30886144]; CCDC57 (IntAct/BioGRID) [PMID 25416956]; CCDC71 (BioGRID) [PMID 34780483]; CDR2 (IntAct/BioGRID) [PMID 32296183]; CENPA (BioGRID) [PMID 34079125]; CEP135 (IntAct/BioGRID) [PMID 26638075]; CEP70 (IntAct) [PMID 30886144]; CEP76 (IntAct/BioGRID) [PMID 25416956]; COIL (BioGRID) [PMID 34079125]; COPS6 (IntAct/BioGRID) [PMID 21145461]; ELAVL1 (BioGRID) [PMID 29395067].
ZMAT2 interacts with ERBB2 (IntAct/BioGRID) [PMID 31980649]; ERRFI1 (BioGRID) [PMID 33961781]; ETS1 (IntAct) [PMID 20195357]; EZH2 (BioGRID) [PMID 27634302]; FBL (BioGRID) [PMID 34079125]; FSD2 (IntAct/BioGRID) [PMID 25416956]; FXR1 (IntAct/BioGRID) [PMID 32296183]; FXR2 (IntAct/BioGRID) [PMID 25416956, 32296183]; GOLGA2 (IntAct/BioGRID) [PMID 25416956, 32296183]; GOLGA6L9 (IntAct/BioGRID) [PMID 32296183]; GRIPAP1 (IntAct/BioGRID) [PMID 32296183]; H2BC10 (IntAct/BioGRID) [PMID 25281560, 34079125]; H2BC4 (IntAct/BioGRID) [PMID 25281560, 34079125]; H2BC6 (IntAct/BioGRID) [PMID 25281560, 34079125]; H2BC7 (IntAct/BioGRID) [PMID 25281560, 34079125]; H2BC8 (IntAct/BioGRID) [PMID 25281560, 34079125]; H3C1 (IntAct/BioGRID) [PMID 25281560, 29568061, 34079125]; H3C10 (IntAct/BioGRID) [PMID 25281560, 29568061, 34079125]; H3C11 (IntAct/BioGRID) [PMID 25281560, 29568061, 34079125]; H3C12 (IntAct/BioGRID) [PMID 25281560, 29568061, 34079125]; H3C2 (IntAct/BioGRID) [PMID 25281560, 29568061, 34079125]; H3C3 (IntAct/BioGRID) [PMID 25281560, 29568061, 34079125]; H3C4 (IntAct/BioGRID) [PMID 25281560, 29568061, 34079125]; H3C6 (IntAct/BioGRID) [PMID 25281560, 29568061, 34079125]; H3C7 (IntAct/BioGRID) [PMID 25281560, 29568061, 34079125].
ZMAT2 interacts with H3C8 (IntAct/BioGRID) [PMID 25281560, 29568061, 34079125]; HAP1 (IntAct/BioGRID) [PMID 32296183]; HMBOX1 (IntAct/BioGRID) [PMID 25416956]; HTT (IntAct/BioGRID) [PMID 23275563, 32814053]; IKZF1 (IntAct/BioGRID) [PMID 25416956]; KANK2 (IntAct/BioGRID) [PMID 32296183]; KCTD9 (BioGRID) [PMID 33961781]; KRT40 (IntAct/BioGRID) [PMID 25416956]; LMNA (IntAct/BioGRID) [PMID 29568061, 34079125]; LSM2 (BioGRID) [PMID 26344197]; LSM3 (BioGRID) [PMID 26344197]; LSM4 (BioGRID) [PMID 26344197]; LSM6 (BioGRID) [PMID 26344197]; LZTS2 (IntAct/BioGRID) [PMID 25416956]; MCTS1 (BioGRID) [PMID 33961781]; MED4 (IntAct/BioGRID) [PMID 25281560]; MEOX2 (IntAct/BioGRID) [PMID 25416956]; METAP1 (BioGRID) [PMID 26344197]; MRPS18C (BioGRID) [PMID 33961781]; MTUS2 (IntAct/BioGRID) [PMID 25416956, 32296183]; MYC (BioGRID) [PMID 30415952, 35013218]; MYCN (BioGRID) [PMID 35013218]; NAA40 (BioGRID) [PMID 33916271]; NAB2 (IntAct/BioGRID) [PMID 32296183]; NDRG1 (IntAct) [PMID 32814053].
ZMAT2 interacts with NDUFAF7 (BioGRID) [PMID 33961781]; NFATC2IP (BioGRID) [PMID 26344197]; NIFK (BioGRID) [PMID 34079125]; NOP56 (BioGRID) [PMID 34079125]; NUP50 (BioGRID) [PMID 34079125]; NUTF2 (IntAct/BioGRID) [PMID 32296183]; ODF2L (IntAct/BioGRID) [PMID 28514442, 33961781]; OPTN (IntAct) [PMID 20195357, 32814053]; PARP1 (BioGRID) [PMID 34079125]; PEX26 (IntAct) [PMID 32814053]; PHC2 (IntAct/BioGRID) [PMID 25416956]; PICK1 (IntAct/BioGRID) [PMID 32296183]; POLR1G (BioGRID) [PMID 34079125]; PRPH (IntAct/BioGRID) [PMID 32296183]; PSEN1 (IntAct) [PMID 32814053]; PSEN2 (IntAct) [PMID 32814053]; RBM39 (BioGRID) [PMID 35271311]; RPL31 (BioGRID) [PMID 34079125]; RPS6 (BioGRID) [PMID 34079125]; SF3A1 (BioGRID) [PMID 35271311]; SH3KBP1 (BioGRID) [PMID 35831314]; SIRT1 (BioGRID) [PMID 33961781]; SIRT5 (BioGRID) [PMID 33961781]; SNCA (IntAct) [PMID 32814053]; SNRPA (BioGRID) [PMID 35271311].
ZMAT2 interacts with SNRPB (BioGRID) [PMID 35271311]; SNRPC (BioGRID) [PMID 35271311]; SOD1 (IntAct) [PMID 32814053]; SPAG5 (IntAct/BioGRID) [PMID 25416956]; SSRP1 (BioGRID) [PMID 35271311]; SSX2IP (IntAct/BioGRID) [PMID 25416956]; STAU1 (BioGRID) [PMID 36232890]; TCEA1 (BioGRID) [PMID 26344197]; TERF2IP (BioGRID) [PMID 34079125]; TFEC (IntAct/BioGRID) [PMID 21988832]; TFIP11 (IntAct/BioGRID) [PMID 25416956, 31515488]; TIPARP (BioGRID) [PMID 35439318]; TNIP1 (IntAct/BioGRID) [PMID 32296183]; TOP1 (BioGRID) [PMID 35271311]; TRAF2 (IntAct/BioGRID) [PMID 25416956, 32296183]; TRIM25 (BioGRID) [PMID 29117863]; TRIM36 (IntAct/BioGRID) [PMID 25416956]; TRIM37 (IntAct/BioGRID) [PMID 25416956]; TRIM54 (IntAct) [PMID 30886144]; TSEN15 (IntAct/BioGRID) [PMID 32296183]; UBE2O (BioGRID) [PMID 36273042]; VPS33B (BioGRID) [PMID 29778605]; VPS52 (IntAct/BioGRID) [PMID 25416956]; XPO6 (BioGRID) [PMID 33961781, 35271311]; ZBTB14 (IntAct/BioGRID) [PMID 25416956].
ZMAT2 interacts with ZBTB8A (IntAct/BioGRID) [PMID 25416956]; ZC3H18 (BioGRID) [PMID 29298432]; ZNF330 (BioGRID) [PMID 34079125]; ZRANB1 (BioGRID) [PMID 35944360].